Structure: adult peripheral nervous system
Species: Drosophila melanogaster
Database: Alliance of Genome Resources curated wild-type expression
Description: Peripheral nervous system of the adult.
Identifier: FBbt:00005892
Synonyms: adult PNS
Parent terms: is a peripheral nervous system; part of adult nervous system
Child terms with annotated genes: adult antennal nerve (10); adult pharyngeal nerve (3); accessory pharyngeal nerve (2); adult labial nerve (4); adult anterior dorsal mesothoracic nerve (2); adult posterior dorsal mesothoracic nerve (1); adult dorsal metathoracic nerve (2); neuron of aristal sensillum (8); retina (263); adult neuromuscular junction (4); adult prothoracic leg nerve (1); adult abdominal nerve (7); adult multidendritic neuron (21); adult leg stretch receptor neuron (1); labellar taste bristle mechanosensory neuron (1); sensory neuron of female reproductive system (3); adult PNS glial cell (40)
Further genes annotated only to more specific terms: 311

Genes expressed here (4):
- Rcd-1 (Required for cell differentiation 1): (adult stage, in situ reporter) PMID:22543869
- Pal2 (Peptidyl-alpha-hydroxyglycine-alpha-amidating lyase 2): (adult stage, immunohistochemistry) PMID:15198673
- Lkr (Leucokinin receptor): (adult stage, in situ reporter) PMID:30457986
- Sox15 (Sox box protein 15): (adult stage, immunohistochemistry) PMID:19232522
